Organism: Homo sapiens
Source: miEAA, miRTarBase mature

microRNAs (39):
- hsa-let-7a-5p
- hsa-miR-1260b
- hsa-miR-1301-3p
- hsa-miR-187-3p
- hsa-miR-28-5p
- hsa-miR-29a-3p
- hsa-miR-29b-3p
- hsa-miR-29c-3p
- hsa-miR-328-5p
- hsa-miR-335-5p
- hsa-miR-421
- hsa-miR-4323
- hsa-miR-4447
- hsa-miR-4472
- hsa-miR-4651
- hsa-miR-486-3p
- hsa-miR-541-3p
- hsa-miR-5682
- hsa-miR-608
- hsa-miR-654-5p
- hsa-miR-6751-5p
- hsa-miR-6752-5p
- hsa-miR-6756-5p
- hsa-miR-6766-5p
- hsa-miR-6769a-5p
- hsa-miR-6769b-5p
- hsa-miR-6795-5p
- hsa-miR-6803-5p
- hsa-miR-6835-5p
- hsa-miR-6842-5p
- hsa-miR-6871-3p
- hsa-miR-6885-5p
- hsa-miR-6887-5p
- hsa-miR-7109-5p
- hsa-miR-7110-5p
- hsa-miR-7153-3p
- hsa-miR-767-5p
- hsa-miR-92a-2-5p
- hsa-miR-92a-3p

microRNA set: CD276
